Gene set: B4GALT1-CDG ORPHA:79332
Species: Homo sapiens
Database: Enrichr library Orphanet Augmented 2021
Set type: genes associated with a disease
Resource: http://www.orphadata.org/

Genes (101):
- DTX3L (deltex E3 ubiquitin ligase 3L)
- SLC25A43 (solute carrier family 25 member 43)
- TRIM21 (tripartite motif containing 21)
- TRIM25 (tripartite motif containing 25)
- CLCF1 (cardiotrophin like cytokine factor 1)
- ADGRE5 (adhesion G protein-coupled receptor E5)
- ZDHHC12 (zDHHC palmitoyltransferase 12)
- CTDSP1 (CTD small phosphatase 1)
- PXN (paxillin)
- MYD88 (MYD88 innate immune signal transduction adaptor)
- ARF6 (ARF GTPase 6)
- TAGLN2 (transgelin 2)
- SLC16A3 (solute carrier family 16 member 3)
- ZFP36 (ZFP36 zinc finger CCCH-type)
- WDR1 (WD repeat domain 1)
- DAP (death associated protein)
- HEXB (hexosaminidase subunit beta)
- TRAM1 (translocation associated membrane protein 1)
- TNFAIP3 (TNF alpha induced protein 3)
- RUNX1 (RUNX family transcription factor 1)
- LRP10 (LDL receptor related protein 10)
- SCAMP2 (secretory carrier membrane protein 2)
- RNPEP (arginyl aminopeptidase)
- TMCO4 (transmembrane and coiled-coil domains 4)
- NPC2 (NPC intracellular cholesterol transporter 2)
- MYH9 (myosin heavy chain 9)
- ZC3H12A (zinc finger CCCH-type containing 12A)
- TCIRG1 (T cell immune regulator 1, ATPase H+ transporting V0 subunit a3)
- GBP3 (guanylate binding protein 3)
- SLC50A1 (solute carrier family 50 member 1)
- SRPRA (SRP receptor subunit alpha)
- TGFBI (transforming growth factor beta induced)
- IL4R (interleukin 4 receptor)
- CASP7 (caspase 7)
- PARP12 (poly(ADP-ribose) polymerase family member 12)
- EDEM1 (ER degradation enhancing alpha-mannosidase like protein 1)
- ANXA11 (annexin A11)
- VASP (vasodilator stimulated phosphoprotein)
- EHD4 (EH domain containing 4)
- TOR4A (torsin family 4 member A)
- CLIC1 (CLIC family member 1)
- TNFRSF1A (TNF receptor superfamily member 1A)
- RELA (RELA proto-oncogene, NF-kB subunit)
- CAST (calpastatin)
- SQOR (sulfide quinone oxidoreductase)
- CIB1 (calcium and integrin binding 1)
- RNF135 (ring finger protein 135)
- ELF4 (E74 like ETS transcription factor 4)
- DTX2 (deltex E3 ubiquitin ligase 2)
- NMI (N-myc and STAT interactor)
- S100A10 (S100 calcium binding protein A10)
- PLP2 (proteolipid protein 2)
- TMEM87B (transmembrane protein 87B)
- TRADD (TNFRSF1A associated via death domain)
- RHBDF2 (rhomboid 5 homolog 2)
- CNN2 (calponin 2)
- UNC93B1 (unc-93B1 regulator of TLR signaling)
- TMEM109 (transmembrane protein 109)
- B4GALT1 (beta-1,4-galactosyltransferase 1)
- GLB1 (galactosidase beta 1)
- TNIP1 (TNFAIP3 interacting protein 1)
- S100A11 (S100 calcium binding protein A11)
- LTBR (lymphotoxin beta receptor)
- ANXA2 (annexin A2)
- TICAM1 (TIR domain containing adaptor molecule 1)
- ORMDL2 (ORMDL sphingolipid biosynthesis regulator 2)
- IL15RA (interleukin 15 receptor subunit alpha)
- MAP2K3 (mitogen-activated protein kinase kinase 3)
- TMEM179B (transmembrane protein 179B)
- ATP6V0E1 (ATPase H+ transporting V0 subunit e1)
- WASF2 (WASP family member 2)
- HFE (homeostatic iron regulator)
- SMAGP (small cell adhesion glycoprotein)
- LASP1 (LIM and SH3 protein 1)
- TAPBP (TAP binding protein)
- TMEM214 (transmembrane protein 214)
- PRICKLE3 (prickle planar cell polarity protein 3)
- ANXA4 (annexin A4)
- SERTAD3 (SERTA domain containing 3)
- ARPC1B (actin related protein 2/3 complex subunit 1B)
- TBC1D2 (TBC1 domain family member 2)
- RRAS (RAS related)
- ABCC3 (ATP binding cassette subfamily C member 3)
- IQGAP1 (IQ motif containing GTPase activating protein 1)
- GRN (granulin precursor)
- BCL3 (BCL3 transcription coactivator)
- TMBIM1 (transmembrane BAX inhibitor motif containing 1)
- TES (testin LIM domain protein)
- EDEM2 (ER degradation enhancing alpha-mannosidase like protein 2)
- SLC10A3 (solute carrier family 10 member 3)
- ELOVL1 (ELOVL fatty acid elongase 1)
- VDR (vitamin D receptor)
- ZDHHC5 (zDHHC palmitoyltransferase 5)
- TXNDC11 (thioredoxin domain containing 11)
- MVP (major vault protein)
- DRAM1 (DNA damage regulated autophagy modulator 1)
- IER3 (immediate early response 3)
- NFKB2 (nuclear factor kappa B subunit 2)
- MYL12A (myosin light chain 12A)
- ABHD14B (abhydrolase domain containing 14B)
- CASP4 (caspase 4)
